Transcription factor: ZNF8 (zinc finger protein 8)
Species: Homo sapiens
Database: ChEA3 tissue library, prostate
Content: genes co-expressed with the factor in samples of this tissue

Co-expressed genes (300):
C5AR2, ZBTB8B, HINFP, CACNA1A, BCAS4, RP11-307A17.2, ZNF713, ZNF506, TRIM72, TRMT9B, RILPL1, CA5A, FAM227A, ZNF793, NIBAN3, SAG, ZNF70, ZNF554, HCAR1, TAF8, ZNF382, AP4S1, ZNF347, ORAI2, RPS6KA5,
ZKSCAN3, ZNF665, CHST12, ZBTB8A, LRRC57, SLC35E3, TSLIG3C, LINC02210, KIR3DX1, CRYBB2P1, PCDHA4, FAM221A, CYB5R5, CACNG8, ZNF234, ZNF774, SLC60A2, SLC7A14, SPN, HELB, ZNF850, C2orf81, ACSF3, ZNF445, RAD51D,
CCDC30, ZNF527, CSF2RA, P2RX5-TAX1BP3, KLHL6, PLA2G4C, BCAS3, ZNF611, ZBTB25, C15orf40, MTO1, ZNF333, CTCFL, TSPAN10, METTL21A, C4orf36, LRCH3, ZNF101, TCAF2, IKZF3, KIF6, DAPK2, ZNF557, TTC7B, IRGQ,
FCAR, RNF125, OPA3, GABPB2, PGBD4, RP5-1000K24.2, AGO3, NPFFR1, TCF23, GTF2IRD2, ZNF383, TRIM73, KLRD1, RP11-10O17.1, ZNF891, WDR31, OLA1P3, C5AR1, TRAPPC2, SLC27A5, ZNF674, C2CD3, LRMDA, ANKS4B, ACOT11,
CATSPERG, WTIP, TMEM266, MACROD2, ZNF26, NANOG, PTGES3L, RSPH3, ZNF788P, ZNF556, TCEANC2, ZNF283, GALR1, HYKK, SLC4A8, PEX26, ABCC9, C4BPB, OPRD1, FAM241A, ZNF431, TLCD2, ZNF549, RILPL2, ZNF667,
CCDC125, SLC14A2, AP1M1, ZSCAN5A, MCF2L2, ZFP14, CNKSR3, GPR155, HIF3A, HERC2P8, PEAK1, CDKL5, ZNF562, SCAND2P, LTO1, C12orf76, ALG11, ITK, EYS, PCDHB1, CCDC122, AL023806.1, DPY19L2P2, HERC2P5, PIGL,
ARL10, ZNF785, MAGI2, WHAMMP3, RP11-111M22.2, SLC24A4, MYO15A, SLFN12L, RP11-455G16.1, MEFV, CATSPER2, ORC4, MBD5, SZT2, ZNF264, RPAP2, ZNF519, MTRFR, ZNF426, C2orf92, RYR3, RNFT2, L3MBTL1, LAIR1, DMAC2L,
PDE4C, GADL1, TOGARAM2, NRDE2, GPALPP1, ZNF200, TIPE1, NPHP3, LA16C-431H6.6, ZC3H12D, DRC8, ATP6V0A2, CFAP97D1, ZNF766, FBXL20, MSH5, TMEM236, ODF2L, SLC1A6, SMAD2, STK33, KYNU, TMEM192, ALG14, FAM47E,
MORC4, MED9, ZNF7, KIAA1328, NMNAT1, ATXN3, HEMK1, OPHN1, CFLAR, ABRAXAS1, HYPK, VPS53, OR7D2, FGF13, AC156455.2, ZNF587, USHBP1, RP11-286N22.8, TYW5, MIPOL1, TEX9, IL12RB1, ERVW-1, RP11-308D16.2, PDE6A,
ANKLE1, ASPA, WDPCP, FOXL2NB, ZC3H11D, HOOK3, ATCAY, NOPCHAP1, ZNF37BP, USP49, PLEKHA5, KLHL33, CTD-2521M24.4, CCR4, TMEM45A, PLEKHM1P1, CTD-2245F17.3, RPL32P3, FAM228B, ZNF814, ZNF670-ZNF695, KPNA5, CHST6, TMEM106A, MDM4,
KIAA2012, SSTR2, KLF8, PCNX2, COL28A1, DISP2, MRNIP, MOGAT3, NBPF9, RP11-153M7.3, AC008072.1, HLA-DQA1, C8orf34, MYCBPAP, ZNF660, ACTR3C, CYB5R4, ACBD7, NLRC3, TCTN1, PDZD7, SFI1, GPR82, ABCA9, SPIRE2,
ZNF329, ZNF169, MAPKAPK5, RABGAP1L, TSSC2, EFHC1, ZNF470, MYLK3, ATP9B, PAAF1, RP11-551L14.4, AP3B2, EFCAB6, SFT2D2, SULT1B1, P2RX4, SLC22A20P, FRK, ZDHHC15, ADAMTSL3, RPP14, ZNF844, ASB3, REL, CA5B
